Relations of Homo sapiens DHX38 in MSigDB transcription factor motif sets, through Pathway Commons

DHX38 has its expression controlled by LHX3; NR3C1; SP1; TLX2; VSX1.